capsule polysaccharide biosynthetic process
Escherichia coli K-12, Gene Ontology annotations

The chemical reactions and pathways resulting in the formation of polysaccharides that make up the capsule, a protective structure surrounding some species of bacteria and fungi.

Identifier: GO:0045227
Synonyms: capsular polysaccharide biosynthesis; capsular polysaccharide biosynthetic process; capsule polysaccharide anabolism; capsule polysaccharide biosynthesis; capsule polysaccharide formation; capsule polysaccharide synthesis
Parent terms: is a polysaccharide biosynthetic process; is a capsule organization
Aspect: biological process
Evidence codes: IEA electronic annotation

Genes annotated directly: involved in, IEA (4):
- mepH (peptidoglycan endopeptidase/peptidoglycan L,D-carboxypeptidase MepH)
- mepK (peptidoglycan L,D-endopeptidase)
- mepM (peptidoglycan endopeptidase MepM)
- mepS (peptidoglycan endopeptidase/peptidoglycan L,D-carboxypeptidase)
